# ZNF76 (zinc finger protein 76)

Organism: Homo sapiens
Source: ChEA3 tissue library, lymphatic
Content: genes co-expressed with the factor in samples of this tissue

Co-expressed genes (300):
ANKZF1, SH3GL1P3, IFFO1, CLASRP, XAB2, ULK3, SGSM3, KRABD3, RASGRP2, ACAP1, IFT27, CCDC154, ZNF517, INPP5E, ZNF707, TJAP1, LRSAM1, PARP6, ACTR5, ZNF692, IRF3, MUTYH, ZNF513, LDB1, RGS14,
PTOV1, CCDC61, EML3, DNAJC4, AUP1, TAFAZZIN, STX4, STIMATE-MUSTN1, SCNN1D, RNPEPL1, RNF31, PPP1R3F, CNNM3, TLE5, TSNARE1, ILKAP, PITPNM1, LMTK3, ZNF202, KLHL17, DAZAP1, SMYD5, ARHGEF1, IL11RA, INO80E,
PTPN23, DMAP1, UBA7, ZBTB17, TAB1, RASAL3, FHIP2B, CDK5RAP1, SUGP1, ZNF653, KRI1, ZNF276, CXXC1, GSTK1, DDX51, PAN2, PPIL2, GMEB2, LYG1, PPP6R1, PLA2G4B, ATP13A1, LMF2, DCAF15, ANKRD23,
EVL, CPSF4, PSD, CAPRIN2, TTC13, ARRDC2, LRRC56, MAP3K10, GRIPAP1, TUT1, FCHSD1, EIF2D, LRRC23, IKBKB, LRCH4, ZBTB48, TUBGCP6, AKAP8, HDAC10, LZTR1, MBD1, NXF1, HDAC6, HAGHL, LETMD1,
CCDC78, RPL28, GIGYF1, SLC26A11, NCAPH2, POLM, CCDC159, FMNL1, RNF220, ZNF34, CAPN10, LEMD2, ZNF783, RPS16, TRMT1, MAPK8IP3, CCDC69, SLC29A2, INO80B, CMTR1, ANXA11, TRIM11, TRAV8-2, TEX264, RNF167,
PPP1R12C, ATRIP, TYSND1, TMEM175, SNAPC4, CNOT3, KAT8, DHRS12, VASP, OVGP1, NAA80, PLCG1, TRMT2A, MCF2, PRCC, ZNF212, TMCO6, CSNK1G2, APBA3, DERL3, RHOT2, SNRNP70, TRAV16, CDC16, MAN1B1,
DPH7, CCDC136, CDK11A, TBC1D10C, KMT2B, SRRT, UNC45B, HTRA2, ARPC4-TTLL3, PARD6A, PPAN, MTMR14, ZCWPW1, LPCAT4, PYCR2, ATG16L1, LLGL2, RALGDS, ANO9, ZFYVE27, PNPLA6, JMJD7-PLA2G4B, CTD-2369P2.10, TAF1C, POLRMT,
SPAG4, TBC1D9B, PPM1M, CHD3, NLRP1, GGA3, RP11-296A16.1, NFRKB, RNF25, DENND4B, RUSF1, PABPN1L, DNM2, CLK2, NPM2, ACP5, GHDC, NFKB2, CCDC163, SAFB2, APOBEC3H, MAPKAPK2, B4GALT7, LRRC24, RANBP3,
PPP6R2, CCDC88B, LRRC45, WDR6, PMM1, MAU2, UBE2M, SLC35H1, ASIP, MAP4K2, TBKBP1, CC2D1A, IGHV5-51, EPO, INPPL1, PELP1, CARMIL3, STAT6, CD81, NAT9, S100A9, MYL2, SPMIP6, DALRD3, BEGAIN,
ZFYVE28, KCNQ4, JMJD6, TRMT2B, DYRK1B, ZNF18, CLK3, SHARPIN, SGF29, TMEM143, CC2D1B, RP5-874C20.8, RASGEF1C, RP11-497J7.2, THOC6, TFAP2E, DEFB124, S100A6, AQP11, MIR1199, EIF1, AMPD1, TH, TSC2, AP5Z1,
TCF25, ABCA7, ECSIT, INMT-MINDY4, RP11-146E13.5, FRMPD4, DUS3L, KAT5, CHKB, ENGASE, ABTB1, APBB3, RANGAP1, ZBTB49, CEP164, NPEPL1, FZR1, VAMP4, FAIM2, DDX23, IGLV8-61, CDK5RAP3, PGC, NISCH, CCAR2,
SLN, C2CD2L, INTS11, RP11-730G20.2, POU6F1, TOP3B, QARS, PFN4, TNFRSF14, HEXD, RTEL1-TNFRSF6B, FBRSL1, TGFB1, XPNPEP2, FCN3, MED24, TNNT2, PARVG, SFI1, DDX41, MLLT6, MICAL1, PCSK4, DHX38, LRWD1
